Organism: Homo sapiens
Source: Probes & Drugs

Targets (35):
- ADRA1A (adrenoceptor alpha 1A): biochemical pActivity 5.7
- ADRA1B (adrenoceptor alpha 1B): biochemical pActivity 6.17
- ADRA1D (adrenoceptor alpha 1D): biochemical pActivity 7.19
- ADRA2A (adrenoceptor alpha 2A): biochemical pActivity 6.85
- ADRA2B (adrenoceptor alpha 2B): biochemical pActivity 7.18
- ADRA2C (adrenoceptor alpha 2C): biochemical pActivity 7.44
- ALDH1A1 (aldehyde dehydrogenase 1 family member A1): biochemical pActivity 4.44
- ALOX15 (arachidonate 15-lipoxygenase): biochemical pActivity 5.5
- DRD1 (dopamine receptor D1): biochemical pActivity 6.4
- DRD2 (dopamine receptor D2): biochemical pActivity 7.14
- DRD3 (dopamine receptor D3): biochemical pActivity 7.58
- DRD4 (dopamine receptor D4): biochemical pActivity 8.07
- DRD5 (dopamine receptor D5): biochemical pActivity 7.14
- FBXO3 (F-box protein 3): biochemical pActivity 4.75
- GLA (galactosidase alpha): biochemical pActivity 4.95
- GMNN (geminin DNA replication inhibitor): biochemical pActivity 4.45
- HPGD (15-hydroxyprostaglandin dehydrogenase): biochemical pActivity 5.38
- HSD17B10 (hydroxysteroid 17-beta dehydrogenase 10): biochemical pActivity 4.7
- HTR1A (5-hydroxytryptamine receptor 1A): biochemical pActivity 5.31
- HTR1B (5-hydroxytryptamine receptor 1B): biochemical pActivity 5.64
- HTR1D (5-hydroxytryptamine receptor 1D): biochemical pActivity 5.91
- HTR2A (5-hydroxytryptamine receptor 2A): biochemical pActivity 6.92
- HTR2B (5-hydroxytryptamine receptor 2B): biochemical pActivity 6.88
- HTR2C (5-hydroxytryptamine receptor 2C): biochemical pActivity 6.99
- HTR7 (5-hydroxytryptamine receptor 7): biochemical pActivity 5.86
- KDM4E (lysine demethylase 4E): biochemical pActivity 4.62
- KMT2A (lysine methyltransferase 2A): biochemical pActivity 4.35
- LMNA (lamin A/C): biochemical pActivity 4.62
- MAPK1 (mitogen-activated protein kinase 1): biochemical pActivity 4.65
- MAPT (microtubule associated protein tau): biochemical pActivity 4.62
- PMP22 (peripheral myelin protein 22): biochemical pActivity 4.42
- PTPN11 (protein tyrosine phosphatase non-receptor type 11): biochemical pActivity 4.2
- RORC (RAR related orphan receptor C): biochemical pActivity 4.65
- SLC6A4 (solute carrier family 6 member 4): biochemical pActivity 5.43
- TP53 (tumor protein p53): biochemical pActivity 4.5

Compound: apomorphine
